Relations of Homo sapiens TRNAU1AP in curated interaction databases, through Pathway Commons

TRNAU1AP interacts with ATXN2 (BioGRID) [PMID 33961781]; BCAS2 (BioGRID) [PMID 34133714]; BRCA1 (BioGRID) [PMID 26831064]; CALR (IntAct) [PMID 32814053]; CAND1 (IntAct/BioGRID) [PMID 21145461]; DLST (IntAct) [PMID 32814053]; DMRTB1 (BioGRID) [PMID 34133714]; DNM2 (IntAct) [PMID 32814053]; EXPH5 (BioGRID) [PMID 33961781]; GTSE1 (BioGRID) [PMID 34133714]; HELZ (BioGRID) [PMID 33961781]; IRAK1 (IntAct/BioGRID) [PMID 32707033]; ITFG1 (BioGRID) [PMID 25437307]; KDM6B (BioGRID) [PMID 30224337]; KLK6 (IntAct) [PMID 32814053]; LMNB2 (BioGRID) [PMID 26186194]; MTO1 (BioGRID) [PMID 33961781]; NEK7 (IntAct) [PMID 32814053]; PKP2 (BioGRID) [PMID 33961781]; PRPF39 (IntAct/BioGRID) [PMID 26186194, 28514442, 33961781, 34133714]; PRRC2B (BioGRID) [PMID 34133714]; QKI (BioGRID) [PMID 34133714]; RAF1 (BioGRID) [PMID 36244648]; RBM42 (BioGRID) [PMID 34133714]; RIGI (BioGRID) [PMID 32513696].
TRNAU1AP interacts with SECISBP2 (BioGRID) [PMID 34133714]; SH3BGR (BioGRID) [PMID 35831314]; SLC25A15 (BioGRID) [PMID 33961781]; SLC25A16 (BioGRID) [PMID 33961781]; SLC25A4 (BioGRID) [PMID 33961781]; SMN1 (IntAct) [PMID 32814053]; SMN2 (IntAct) [PMID 32814053]; TIMMDC1 (BioGRID) [PMID 33961781]; TOR1A (IntAct) [PMID 32814053]; USP10 (BioGRID) [PMID 34133714]; ZBTB20 (BioGRID) [PMID 33961781]; ZG16B (BioGRID) [PMID 26186194].